# Proteins with Altered Expression in Systemic Scleroderma

Organism: Homo sapiens
Source: Enrichr library Elsevier Pathway Collection
Set type: genes taking part in a curated pathway
Resource: http://www.transgene.ru/disease-pathways/

Genes (12):
CCL2, CD19, CD22, GATA3, IL10, IL13, IL4, IL5, IL6, PDGFRA, STAT6, TGFB1
